GO term: signal recognition particle binding
Species: Arabidopsis thaliana
Database: Gene Ontology annotations
Description: Binding to a signal recognition particle.
Identifier: GO:0005047
Parent terms: is a ribonucleoprotein complex binding
Aspect: molecular function
Evidence codes: IBA biological aspect of ancestor; IEA electronic annotation

Genes annotated directly (2):
- AT4G30600 (signal recognition particle receptor alpha subunit family protein): enables, IEA; IBA
- AT5G61970 (signal recognition particle-related / SRP-like protein): enables, IEA; IBA

Genes annotated directly: enables, IBA (5):
- CPFTSY (signal recognition particle receptor protein, chloroplast (FTSY))
- DER1 (DERLIN-1)
- DER2.2 (DERLIN-2.2)
- DER2.1 (DERLIN-2.1)
- RBL15 (RHOMBOID-like protein 15)
